GO term: eukaryotic translation initiation factor 4F complex
Species: Schizosaccharomyces pombe
Database: Gene Ontology annotations
Description: The eukaryotic translation initiation factor 4F complex is composed of eIF4E, eIF4A and eIF4G; it is involved in the recognition of the mRNA cap, ATP-dependent unwinding of the 5'-terminal secondary structure and recruitment of the mRNA to the ribosome.
Identifier: GO:0016281
Synonyms: cytoplasmic cap-binding complex; eIF-4F
Parent terms: is a RNA cap binding complex; part of cytoplasm
Aspect: cellular component
Evidence codes: IBA biological aspect of ancestor; ISO sequence orthology

Genes annotated directly (4):
- tif452 (translation initiation factor eIF4E, 4F complex E subunit): part of, IBA
- tif45 (translation initiation factor eIF4E tif45): part of, IBA
- tif471 (translation initiation factor eIF4G): part of, IBA
- tif1 (translation initiation factor eIF4A Tif1): part of, ISO; IBA
